miR-141
Homo sapiens, miRecords validated targets

Validated targets (3):
- HMGB1 (high mobility group box 1): PMID 17637574
- SERBP1 (SERPINE1 mRNA binding protein 1): PMID 17637574
- SFPQ (splicing factor proline and glutamine rich): PMID 17637574
